Organism: Homo sapiens
Source: Gene Ontology annotations
Aspect: biological process
Evidence codes: ISS sequence or structural similarity

Genes annotated directly (1):
- TGFBR3 (transforming growth factor beta receptor 3): involved in, ISS

Further genes annotated to more specific terms (3):
MIR21 PDCD4 SPRY1

GO term: epicardium-derived cardiac fibroblast cell development
The process whose specific outcome is the progression of an epicardial-derived cardiac fibroblast over time, from its formation to the mature state. A epicardial-derived cardiac fibroblast is a connective tissue cell of the heart that arises from the epicardium and secretes an extracellular matrix rich in collagen and other macromolecules.
Identifier: GO:0060939
Parent terms: is a cardiac fibroblast cell development; part of epicardium-derived cardiac fibroblast cell differentiation
Child terms with annotated genes: epithelial to mesenchymal transition involved in cardiac fibroblast development (3)
